Compound: Arecoline hydrobromide
Species: Homo sapiens
Database: DSigDB
Evidence: PubChem bioassay activity

Targets (12):
- CHRM1 (cholinergic receptor muscarinic 1)
- TAAR1 (trace amine associated receptor 1)
- MCOLN3 (mucolipin TRP cation channel 3): EC50 2.26 uM
- MRGPRX1 (MAS related GPR family member X1)
- GNAO1 (G protein subunit alpha o1)
- RGS16 (regulator of G protein signaling 16)
- RGS8 (regulator of G protein signaling 8)
- CHRM5 (cholinergic receptor muscarinic 5)
- RGS7 (regulator of G protein signaling 7)
- CHRM4 (cholinergic receptor muscarinic 4)
- DRD2 (dopamine receptor D2)
- RGS4 (regulator of G protein signaling 4)
